Toriello Carey syndrome
Homo sapiens, Enrichr library Rare Diseases AutoRIF ARCHS4 Predictions

Set type: genes associated with a disease
Resource: https://amp.pharm.mssm.edu/geneshot/

Genes (200):
TM9SF3, FAM120A, CEP170B, NOP9, PRKCSH, CLTC, TMEM94, CCAR2, PTPN23, CTNND1, EXOC7, SERPINF2, SLC4A2, ASXL1, CNOT12, ATN1, FAM168B, ZNF664, HDLBP, EEF2, NUMA1, APH1A, ZC3H7B, DDX42, GCN1,
GRINA, RETSAT, SBF1, ABL1, DLST, PAH, SEPTIN9, TPCN1, F2, PSMD3, PRODH2, SREBF1, RAD23B, CHPF, CDC42BPB, FGFR4, GPR107, MGAT4B, ARHGAP35, TMEM259, HNRNPL, HPN, BTBD2, ORMDL3, GAA,
MLEC, CASKIN2, ATXN2L, KIF1C, LSS, MAN1B1, ASGR2, ACADVL, MOGS, ERF, ACIN1, PTBP1, INPPL1, HUWE1, VAV2, TRIP12, GBF1, TBC1D9B, TM9SF4, SKIC2, PCNX3, LASP1, ISY1-RAB43, PLXNB2, NACC1,
CARM1, SLC22A7, RXRA, MYO1C, PBX2, AKT1, KHNYN, SACK1H, POM121, UBE2Z, KDM5C, SUPT6H, BAG6, GLUD1, CPSF7, APOC4-APOC2, BLTP2, FLII, ATXN7L3, FGFRL1, SLC26A1, TAOK2, BCL9L, LRRC59, CLUH,
ARFGAP1, GANAB, TMEM63B, ATRN, APOA5, AP3D1, PTPA, LAMB2, SCRIB, AMBP, HDGF, EPS8L2, SEC16A, ANKRD52, NIBAN2, ERGIC1, PTPN11, TRAF7, SLC39A7, SLC2A4RG, PROC, P4HB, CNOT1, INF2, CAPNS1,
ADIPOR2, CRTAP, AKT1S1, MBTPS1, ITIH3, MPRIP, ACSS2, C4A, MST1, MCM3AP, CLPTM1, HMGXB3, NUCB1, FTCD, ZSWIM8, EIF4G1, ZDHHC5, HTT, SLC38A3, OSBP, ANAPC2, WDR6, UBP1, SMG5, UPF1,
CUL7, PLCG1, HNRNPUL1, PRPF8, HGFAC, SNRNP70, DVL3, AP2B1, PRRC2A, SLC38A10, GTF3C1, EPHX1, CERS2, U2AF2, PC, SLC12A4, UBA1, INTS1, MINK1, RRBP1, SURF4, POR, PHRF1, BOK, NOMO1,
SDF4, SCAF1, LRP5, DAG1, NDST1, RUSF1, NFE2L1, SEC61A1, ARHGEF11, POFUT1, PCYT2, ALDH4A1, SPATA20, EIF3B, NOMO2, ITIH1, SRRM2, CTNNA1, SHC1, CENPB, ADAM15, ACTN4, PIEZO1, CIC, UBE2Q1
